Phenotype: abolished protein localization to shmoo tip membrane, with protein mislocalized to endoplasmic reticulum
Species: Schizosaccharomyces pombe
Database: PomBase single-locus phenotype annotations
Description: A cell phenotype in which the localization of a protein to the plasma membrane at the tip of a shmoo, or mating projection, is abolished, and the protein is present in the endoplasmic reticulum instead.
Identifier: FYPO:0006585
Synonyms: abnormal protein localization to plasma membrane at shmoo tip, with protein mislocalized to endoplasmic reticulum; abnormal protein localization to shmoo membrane fusion domain, with protein mislocalized to endoplasmic reticulum; abolished protein localisation to mating projection tip membrane, with protein mislocalised to endoplasmic reticulum; abolished protein localization to mating projection tip membrane, with protein mislocalized to endoplasmic reticulum; abolished protein localization to shmoo tip membrane, with protein mislocalized to ER
Parent terms: is a abolished protein localization to shmoo tip; is a abnormal protein localization to shmoo tip membrane; is a protein mislocalized to endoplasmic reticulum

Genes whose perturbation gives this phenotype (2):
- dni1 (tetraspan protein, claudin Dni1): dni1delta (deletion, microscopy) PMID:29134248
- dni2 (claudin-like protein Dni2): dni2-TMD4sL (amino_acid_mutation, Not assayed or wild type, microscopy) PMID:29134248
